glucosamine-1-phosphate N-acetyltransferase activity
Pseudomonas aeruginosa PAO1, Gene Ontology annotations

Catalysis of the reaction: alpha-D-glucosamine 1-phosphate + acetyl-CoA = N-acetyl-alpha-D-glucosamine 1-phosphate + CoA + H+.

Identifier: GO:0019134
Parent terms: is a N-acetyltransferase activity
Aspect: molecular function
Evidence codes: IBA biological aspect of ancestor; IEA electronic annotation

Genes annotated directly (1):
- glmU (bifunctional glucosamine-1-phosphate acetyltransferase/N-acetylglucosamine-1-phosphate uridyltransferase): enables, IEA; IBA
